Lymphocyte cells, Gut
Danio rerio, singleCellBase

Subtypes: Lymphocytes
Papers: Single-cell transcriptional analysis reveals ILC-like cells in zebrafish
Tissue: Gut

Markers, PMID 30446505 (2):
il7r, lck
